GTEx eQTL 2025
Organism: Homo sapiens
Source: Harmonizome
Significance values for all gene-SNP pairs testing likelihood that SNP affects gene expression

TMPRSS7, C3orf52 (chr3_112011640_T_C_b38; SNP on Chromosome 3 (Genotype Tissue Expression, rs3749309))
NBPF26 (chr1_120971750_C_T_b38; SNP on Chromosome 1 (Genotype Tissue Expression, rs79145204))
ZBTB12 (chr6_31361670_A_G_b38; SNP on Chromosome 6 (Genotype Tissue Expression, rs113688927))
ZNF419 (chr19_57513693_C_T_b38; SNP on Chromosome 19 (Genotype Tissue Expression, rs7508432))
GPC6 (chr13_93763774_C_T_b38; SNP on Chromosome 13 (Genotype Tissue Expression, rs4558277))
BCR (chr22_23320470_A_ATT_b38; SNP on Chromosome 22 (Genotype Tissue Expression, rs201326729))
CEP192 (chr18_13049949_G_GA_b38; SNP on Chromosome 18 (Genotype Tissue Expression))
MAB21L4 (chr2_240899864_T_A_b38; SNP on Chromosome 2 (Genotype Tissue Expression, rs11677318))
MRPL48 (chr11_73787888_T_G_b38; SNP on Chromosome 11 (Genotype Tissue Expression, rs1792174))
ABCC12 (chr16_48091897_C_T_b38; SNP on Chromosome 16 (Genotype Tissue Expression, rs73540853))
MED25, PTOV1 (chr19_49839872_T_C_b38; SNP on Chromosome 19 (Genotype Tissue Expression, rs921470))
LURAP1 (chr1_46204587_A_G_b38; SNP on Chromosome 1 (Genotype Tissue Expression, rs953823))
GGT7 (chr20_34861936_C_G_b38; SNP on Chromosome 20 (Genotype Tissue Expression, rs11698996))
TAS2R43 (chr12_11169902_A_C_b38; SNP on Chromosome 12 (Genotype Tissue Expression, rs2123007))
RETSAT (chr2_85326957_G_A_b38; SNP on Chromosome 2 (Genotype Tissue Expression, rs4247303))
CDIP1 (chr16_4527089_A_G_b38; SNP on Chromosome 16 (Genotype Tissue Expression, rs4785971))
CD52 (chr1_26312009_C_A_b38; SNP on Chromosome 1 (Genotype Tissue Expression, rs12089149))
GSDMC (chr8_129745062_C_T_b38; SNP on Chromosome 8 (Genotype Tissue Expression, rs7828785))
GOLGA8O (chr15_32607667_C_T_b38; SNP on Chromosome 15 (Genotype Tissue Expression, rs12594943))
NPHP4 (chr1_5951069_C_T_b38; SNP on Chromosome 1 (Genotype Tissue Expression, rs6702707))
CNTN1 (chr12_40699596_A_G_b38; SNP on Chromosome 12 (Genotype Tissue Expression, rs10748138))
MYO18A (chr17_29110932_C_T_b38; SNP on Chromosome 17 (Genotype Tissue Expression, rs71369701))
ITM2C (chr7_98295171_G_A_b38; SNP on Chromosome 7 (Genotype Tissue Expression, rs6949718))
SSBP3 (chr1_54276798_T_C_b38; SNP on Chromosome 1 (Genotype Tissue Expression, rs590041))
GMPPB (chr3_49773614_G_A_b38; SNP on Chromosome 3 (Genotype Tissue Expression, rs148383796))
WNT7B (chr22_45943238_A_C_b38; SNP on Chromosome 22 (Genotype Tissue Expression, rs10448589))
ABHD12 (chr20_25355809_A_G_b38; SNP on Chromosome 20 (Genotype Tissue Expression, rs2482932))
MFSD1 (chr3_159082392_G_C_b38; SNP on Chromosome 3 (Genotype Tissue Expression, rs1392950))
PRKCD (chr3_53165064_C_T_b38; SNP on Chromosome 3 (Genotype Tissue Expression, rs1483186))
ADCY8, CENPO (chr2_24873823_A_T_b38; SNP on Chromosome 2 (Genotype Tissue Expression, rs11892869))
